# CCR chemokine receptor binding

Organism: Macaca mulatta
Source: Gene Ontology annotations
Aspect: molecular function
Evidence codes: IBA biological aspect of ancestor; IEA electronic annotation

Binding to a CCR chemokine receptor.

Genes annotated directly (2):
- CCL19 (C-C motif chemokine ligand 19): enables, IBA; IEA
- CCRL2 (C-C motif chemokine receptor like 2): enables, IEA

Genes annotated directly: enables, IBA (25):
- CCL1 (C-C motif chemokine ligand 1)
- CCL11 (C-C motif chemokine ligand 11)
- CCL13 (C-C motif chemokine ligand 13)
- CCL14 (C-C motif chemokine ligand 14)
- CCL15 (C-C motif chemokine ligand 15)
- CCL16 (C-C motif chemokine ligand 16)
- CCL18 (C-C motif chemokine ligand 18)
- CCL2 (C-C motif chemokine ligand 2)
- CCL21 (C-C motif chemokine ligand 21)
- CCL22 (C-C motif chemokine ligand 22)
- CCL23 (chemokine (C-C motif) ligand 23)
- CCL25 (C-C motif chemokine ligand 25)
- CCL26 (C-C motif chemokine ligand 26)
- CCL3 (chemokine (C-C motif) ligand 3)
- CCL4L1 (chemokine (C-C motif) ligand 4-like 1)
- CCL5 (C-C motif chemokine ligand 5)
- CCL7 (C-C motif chemokine ligand 7)
- CCL8 (C-C motif chemokine ligand 8)
- CX3CL1 (C-X3-C motif chemokine ligand 1)
- LOC100423131 (lymphotactin)
- LOC100423954 (C-C motif chemokine 3-like 1)
- LOC100426537 (C-C motif chemokine 3-like)
- LOC100430627 (C-C motif chemokine 4)
- LOC114673087 (C-C motif chemokine 3-like 1)
- XCL1 (chemokine (C motif) ligand 1)

Further genes annotated to more specific terms (17):
NES, LOC114680396, NARS1, LOC693962, LOC114676064, CCL27, DEFB130B, CXCL13, DEFB1, DEFB114, DEFB4, LOC694235, CNIH4, CCR2, LOC707363, MSMP, LOC114675435

Identifier: GO:0048020
Synonyms: beta chemokine receptor binding
Parent terms: is a chemokine receptor binding
Child terms with annotated genes: CCR1 chemokine receptor binding (2); CCR2 chemokine receptor binding (2); CCR3 chemokine receptor binding (4); CCR5 chemokine receptor binding (3); CCR6 chemokine receptor binding (10); CCR10 chemokine receptor binding (2)
